# Serous retinal detachment

Organism: Homo sapiens
Source: DisGeNET, all sources
Class: Disease or Syndrome

Score 0.1 to 0.3 (2):
- FRG1 (FSHD region gene 1)
- IGFBP7 (insulin like growth factor binding protein 7)

Score below 0.1, mostly text-mined (10):
- IL6 (interleukin 6)
- VEGFA (vascular endothelial growth factor A)
- ALB (albumin)
- CHI3L1 (chitinase 3 like 1)
- COL9A1 (collagen type IX alpha 1 chain)
- MYP2 (myopia 2 (high grade, autosomal dominant))
- PLXNA2 (plexin A2)
- RPE (ribulose-5-phosphate-3-epimerase)
- MFRP (membrane frizzled-related protein)
- ARMS2 (age-related maculopathy susceptibility 2)

UMLS: C0154822
